# GO0006167 amp biosynthetic process

Organism: Mus musculus
Source: miEAA, miRWalk GO mature

microRNAs (2):
mmu-miR-124-3p, mmu-miR-9-5p
